# synaptic cleft

Organism: Xenopus laevis
Source: Gene Ontology annotations
Aspect: cellular component
Evidence codes: IEA electronic annotation; ISS sequence or structural similarity

The narrow gap that separates the presynaptic and postsynaptic membranes, into which neurotransmitter is released.

Genes annotated directly (1):
- c1h22orf39.L (chromosome 1 C22orf39 homolog L homeolog): located in, ISS; IEA

Identifier: GO:0043083
Parent terms: is a cellular anatomical structure; part of extracellular region
